# WP8 IL 9 signaling pathway

Organism: Rattus norvegicus
Source: miEAA, miRWalk Pathways mature

microRNAs (2):
rno-miR-290, rno-miR-144-3p
